Organism: Mus musculus
Source: DIANA-TarBase v9

Targets supported by HITS-CLIP (27):
Adcy7, Apc, Bcl11b, Cdc16, Ctbp1, Dennd2c, Dusp4, Irf4, Kdm7a, Klhdc3, Npepps, Parp14, Patl1, Poldip3, Prmt2ip, Rab8b, Rgp1, Rint1, Stil, Tes, Tmem245, Trio, Uba1, Ubc, Wdr76,
Zfr, Zswim6

Targets supported by Luciferase Reporter Assay, qPCR (2):
Zeb2, Zeb1

Targets supported by Western Blot (1):
- Tgfb1 (transforming growth factor, beta 1)

microRNA: mmu-miR-200a-5p
